Holoprosencephaly 14
Homo sapiens, Rat Genome Database disease ontology annotations

An autosomal recessive condition characterized by severe developmental delay secondary to brain malformations within the holoprosencephaly spectrum. Caused by homozygous mutation in PLCH1 gene on chromosome 3q25.

Identifier: DOID:9001056
Synonyms: HPE14
Parent terms: is a holoprosencephaly
Evidence codes: IAGP association of genotype and phenotype

Genes annotated directly (1):
- PLCH1 (phospholipase C eta 1): IAGP from ClinVar; IAGP from OMIM; IAGP from ClinVar PMID:25741868
